Organism: Danio rerio
Source: FishEnrichr library Phenotype GeneRIF Predicted zscore
Set type: genes predicted for the term from their co-expression with genes already linked to it

Genes (77):
actc2 ahr2 angptl2b bag3 bmp10 cav1 ccdc80 cdh5 cmlc1 cnn2 crip2 dhh dtnba dusp6 egfl7 ehd1b epas1b flt1 gas6 gata5 gata6 heg1 hes1 hspa12b hspb11
hspb7 igf2b il6st itga5 jam3b kank2 kcnh6a kdr kdrl klf6a lrrc39 ltbp3 mcamb msna msrb3 mustn1b mvp mylk3 myo18ab myo1cb myo1ea nkx2-5 notch1b nppa nppb
pard6gb plod1a popdc2 ppp2r3a prdm5 rhoua rnf207b rock2a ror2 rpl22 sele serpine1 smad1 socs3a spry4 stat3 tbx20 tgfb2 tgfb3 tmem88a tnfrsf1a tnnt2a trim63a trpv4 tspan36
urp1 yap1

Gene list: embryonic heart tube formation
